superpathway of choline degradation to L-serine
Homo sapiens, HumanCyc, ConsensusPathDB

Genes (7):
BHMT SHMT1 SARDH CHDH ALDH7A1 DMGDH SHMT2
